Organism: Mus musculus
Source: PTMsigDB
Category: kinase substrate sites curated by PhosphoSitePlus

Substrates and sites (6):
- Glo1 (glyoxalase 1): T107
- O70468: S302
- Pln (phospholamban): T17
- Q9Z2V6: S488
- Ryr2 (ryanodine receptor 2, cardiac): S2813
- Stx3 (syntaxin 3): T14

Kinase: CAMK2D/Camk2d
